Organism: Homo sapiens
Source: Enrichr library Rare Diseases AutoRIF ARCHS4 Predictions
Set type: genes associated with a disease
Resource: https://amp.pharm.mssm.edu/geneshot/

Genes (200):
AARS1, ADAM6, ADRM1, AHCY, ALDH3B2, ALDOA, ALLC, ANXA5, AP2M1, AP2S1, APH1A, APOL2, ARF1, ARF4, ASNS, ATF4, ATG101, ATP5F1B, ATP6AP1, AUP1, AURKAIP1, BCAP31, BRMS1, C11orf24, C16orf82,
CAPN1, CARS1, CCDC196, CCDC47, CCT3, CCT7, CD163L1, CD63, CD9, CDC37, CDKN1A, CHAC1, CHMP1A, CLPB, COASY, COPE, COPG1, CORO1B, CREB3, CST13P, CTSA, DDOST, EIF3I, EIF4EBP1, EIF4G1,
EIF6, ENO1, EPRS1, FADD, FAM50A, FKBP1A, FKBP4, FTH1, FTL, GALE, GARIN4, GARS1, GBA1, GET3, GFUS, GPR137, GPX4, GRINA, GRN, GSTO1, HAX1, HEXB, HM13, HSPA5, HSPA9,
HTATIP2, HYOU1, IARS1, ILK, IRAK1, JOSD2, KDELR2, LAMP1, LAMP2, LCN2, LGALS3BP, LMAN2, LRRC59, LTAP1, MAGEC2, MDH2, MRPL28, MRPL37, MSTO1, MTHFD2, MYDGF, NAA10, NAPA, NOMO2, NRBP1,
OAZ1, OS9, OSGIN1, P2RX2, P4HB, PDIA3, PDIA4, PDIA6, PDXDC1, PES1, PFKP, PGAM1, PHB1, PKM, PLAUR, POLD2, POLDIP2, PPIB, PPIF, PPP4C, PRELID1, PSMA5, PSMA7, PSMD13, PSMD2,
PSMD8, PUF60, PVR, PYCR1, RAB1B, RANGAP1, RER1, RHEB, RHOC, RP11-119J18.1, RP11-322N21.2, RP11-468E2.1, RP5-905H7.10, RPN1, RPN2, RUVBL2, S100A11, S100A16, SCAMP3, SDC1, SDC4, SDF2L1, SEC13, SEC61A1, SERINC2,
SESN2, SGTA, SHMT2, SIL1, SLC10A3, SLC1A5, SLC39A1, SLC39A7, SLC3A2, SLCO4A1, SNRPB, SPEM1, SPHK1, SPR, SQOR, SQSTM1, SRPRA, SRXN1, ST14, STIP1, STT3A, SURF4, TAGLN2, TMBIM1, TMBIM6,
TMED2, TMED9, TMEM139, TMEM191A, TMEM63B, TNFRSF12A, TP53TG3, TPD52L2, TRAP1, TRIB3, TSSK1B, TUBG1, TUFM, UBC, VCX, VCX3A, VCX3B, VPS37C, WARS1, YARS1, YIF1A, ZDHHC5, ZFPL1, ZMYND15, ZNF812P

Gene set: Trypanosomiasis Human West-African
